Organism: Mus musculus
Source: Gene Ontology annotations
Aspect: molecular function
Evidence codes: IEA electronic annotation; IMP mutant phenotype; ISO sequence orthology

Genes annotated directly (5):
- Anxa2 (annexin A2): enables, IEA; ISO
- Anxa8 (annexin A8): enables, ISO
- Ppt1 (palmitoyl-protein thioesterase 1): enables, IMP PMID:17341491
- Anxa3 (annexin A3): enables, ISO
- Anxa1 (annexin A1): enables, ISO; IEA

GO term: phospholipase A2 inhibitor activity
Binds to and stops, prevents or reduces the activity of phospholipase A2.
Identifier: GO:0019834
Parent terms: is a phospholipase inhibitor activity
